Organism: Canis lupus familiaris
Source: Gene Ontology annotations
Aspect: cellular component
Evidence codes: IBA biological aspect of ancestor; IEA electronic annotation

Genes annotated directly (1):
- F5 (coagulation factor V): is active in, IBA | located in, IEA

Genes annotated directly: located in, IEA (8):
MMRN1 THBS1 F8 FGB SERPINA5 FGG THBS2 STXBP3

Further genes annotated to more specific terms (1):
SNCA

GO term: platelet alpha granule
A secretory organelle found in blood platelets, which is unique in that it exhibits further compartmentalization and acquires its protein content via two distinct mechanisms: (1) biosynthesis predominantly at the megakaryocyte (MK) level (with some vestigial platelet synthesis) (e.g. platelet factor 4) and (2) endocytosis and pinocytosis at both the MK and circulating platelet levels (e.g. fibrinogen (Fg) and IgG).
Identifier: GO:0031091
Synonyms: platelet alpha-granule
Parent terms: is a secretory granule
Child terms with annotated genes: platelet alpha granule membrane (1)
